Transcription factor: PRDM12 (PR/SET domain 12)
Species: Homo sapiens
Database: ChEA3 tissue library, pancreas
Content: genes co-expressed with the factor in samples of this tissue

Co-expressed genes (300):
ADAM11 FAM86JP WDR5 SPDYE12 RP11-573D15.1 RACK1 EPOP GEMIN4 MAP6D1 C1QL4 RP11-312J18.5 NOB1 GDF1 COL6A4P1 DESI2 RP11-101E3.5 UBQLN4P1 NUP93 HTR6 CBY2 HCN2 RGMB GEMIN5 NPAS1 CSPG5
GABRD ARMC12 ISM2 MCTS2 XPO5 ENTR1 RASGEF1C RANP1 ATIC DLX4 ERCC1 RP11-864G5.1 THAP4 GOT2 TUFM HNRNPA1P10 ABC13-48559800H2.1 TERF2 GMPS SSR4P1 UAP1 RFWD3 UTP4 OSR1 ICAM5
ELK1 AC079250.1 DNER SAE1 SCML2 TEX19 CHEK2 CCT3 SF3B3 HOXB9 MTCYBP21 RAET1K SMS BFSP1 FAM53A TSSK5P DUXAP8 POLDIP2 PPIAP19 NUDT21 USP39 HOXB8 RGS9BP GART AC018641.7
MCIDAS NOLC1 TMEM221 NT5E NDC1 GPAT3 UCK2 ZNF280A CUBN RBBP7 SPTLC1P1 HASPIN SIX1 IL27RA CYB5B MCM2 PMS2P10 HNRNPLP2 DLX1 EEF1E1P1 MBTPS2 RP11-603B24.2 CDC20 RSPO4 AHCY
PHB2 RPL10AP6 ASB13 DHX33 AK4P3 CDCA7 RPL12P17 CNN2P9 LIPA PTX3 NFU1P2 SPRY4 RPL8 MYC RPSAP14 RP11-343C2.11 SUV39H1 DDX31 NUF2 SLC45A1 IL12A KIF2C MRPS2 EREG LAS1L
RP11-45M22.4 SRM U82695.5 ERI1 PSRC1 KDM4D ELAC2 ZP3 MOK MARS2 MRPL37 RP11-178C3.8 ST6GALNAC4 ALDH4A1 CCNE1 ADARB1 BYSL TP53 ACOT7 ASMTL FAM220CP RP11-294L11.1 SH2D5 WRAP53 PSPC1P2
PPM1G C9orf40 MT2A HDHD5 MRPL4 PTPA TEAD4 CAD ERFE PKD1L1 CCT4 TIGD3 RP11-251G23.2 ABCA10 ULBP3 UBE2E3 RP11-496I2.5 OTX1 GOLGA8H GLO1 IARS2 NEMP2 ECT2 PSPC1P1 VPS4A
DENND10P1 SEMA3A GTF2H3 BCL2L12 RNF182 XRCC6P2 RP11-331H2.4 LHX3 POC1A NCAPD2 MRPL30 ADCK2 SNRPB MT1E PRMT3 PCOLCE2 RUMY3 AC009487.6 DENND5B NAT10 RP11-543B16.1 RCC1L UBAC1 PPP2R5D PFAS
PDPR ADISSP DAMA-236L13.20 DNAAF5 PMPCA DNTTIP1 ALDH7A1 ZNF217 MTND5P1 RP11-328P23.2 RP11-173M1.5 SHC3 RHEBL1 RP11-343C2.9 TRIP13 TWNK H2AP ALAS1 MRPS27 ATP5MF-PTCD1 NRROS RP11-329A14.1 GS1-393G12.13 DKC1 RTTN
TFAP2A PHF13 AIFM1 NUP155 CGREF1 NDC80 KARS1 SHCBP1 RP4-641G12.4 CDC25B RUVBL1 AC243587.1 HMGN2P5 RP11-756A22.7 ACTRT3 LMNB2 MCCC2 YARS2 RP11-120B7.1 CALB2 ERCC2 TYMS SEPHS1 RPL10AP2 UGT1A12P
TMEM201 EMD TAF5 AURKB OLA1 CCT7P2 RRP1B PSMD2 POLD2 RPL35P5 SEH1L KCNQ2 URB2 SMARCD2 TM4SF19-DYNLT2B RUMY1 C1orf216 FAM86EP IGF2BP3 UBE2C NR2F1 MTND6P21 FEZ2 CHST7 NPM1
CTD-2554C21.1 RFC2 SLC38A2 POLR1B FASTKD4 STOML2 DOCK11 KPNA4 PHF19 COLGALT1 PRMT5 CDCA8 RNF26 MSH2 RP11-339B21.8 ERAL1 HSP90AB1 C1QBP CENPA PPIAP3 CTA-313A17.3 NIP7 WARS1 DLK2 RPLP0
